animal organ development
Macaca mulatta, Gene Ontology annotations

Development of a tissue or tissues that work together to perform a specific function or functions. Development pertains to the process whose specific outcome is the progression of a structure over time, from its formation to the mature structure. Organs are commonly observed as visibly distinct structures, but may also exist as loosely associated clusters of cells that work together to perform a specific function or functions.

Identifier: GO:0048513
Synonyms: development of an organ; organogenesis
Parent terms: is a animal gross anatomical part developmental process
Child terms with annotated genes: kidney development (140); placenta development (35); brain development (288); sensory organ development (246); heart development (247); muscle organ development (96); gonad development (80); animal organ morphogenesis (380); respiratory tube development (38); lung development (37); pancreas development (33); animal organ regeneration (2); biomineral tissue development (31); skin development (125); maintenance of animal organ identity (5); hematopoietic or lymphoid organ development (30); embryonic organ development (174); gland development (96); animal organ maturation (8); genitalia development (14); cartilage development (59); convergent extension involved in organogenesis (1); uterus development (7); urinary bladder development (2); bone development (74); trachea development (2); mesenchyme development (121); adipose tissue development (18); gallbladder development (1); ureter development (7)
Aspect: biological process
Further genes annotated only to more specific terms: 1213
Evidence codes: IBA biological aspect of ancestor; IEA electronic annotation

Genes annotated directly: involved in, IEA (82):
ADGRV1, AGRN, ALX4, APLP1, ASCL3, ASCL4, ASCL5, ATP7A, BMP5, BMP7, BORCS8, CACNA1C, CASP8, CELSR2, CER1, COL1A1, COL1A2, COL2A1, COL3A1, COL5A2, CSF1R, CTNS, DLG5, DLL4, EIF2B2,
EIF2B4, ENPP1, EPHA2, EREG, FOXE1, FOXE3, FOXP1, FOXP2, GATA4, GATA6, GDF3, GDNF, GRIN2B, GSC, HES5, HGF, HNF1B, IFT54, IGSF3, INHBA, INSR, ITGB1, JAG1, KITLG, LOXL3,
LRRK2, MEF2A, MEF2C, MEF2D, NEK8, NKX2-1, NKX2-4, NOTCH2, NTRK3, NUP133, PAX4, PKN1, PLXNA2, PLXND1, RBPJ, SHH, SLC2A10, ST14, TBC1D23, TGFBR2, TGFBR3, TGM1, UBE3A, WDR11, WNT10A,
WNT10B, WNT2, WNT2B, WNT3, WNT3A, WNT7A, WNT7B

Genes annotated directly: involved in, IBA (16):
- CSH2 (chorionic somatomammotropin hormone 2)
- CSH3 (chorionic somatommamotropin hormone 3)
- CSH4 (chorionic somatommamotropin hormone 4)
- FMR1 (Fragile X messenger ribonucleoprotein 1)
- FXR1 (FMR1 autosomal homolog 1)
- FXR2 (FMR1 autosomal homolog 2)
- GH1 (growth hormone 1)
- GHV (growth hormone variant)
- LOC718474 (growth hormone variant-like)
- NRG2 (neuregulin 2)
- NRG3 (neuregulin 3)
- RAI2 (retinoic acid induced 2)
- SOBP (sine oculis binding protein homolog)
- TLX1 (T cell leukemia homeobox 1)
- TLX2 (T cell leukemia homeobox 2)
- TLX3 (T cell leukemia homeobox 3)
